# TRERF1 (transcriptional regulating factor 1)

Organism: Homo sapiens
Source: ChEA3 tissue library, fibroblast
Content: genes co-expressed with the factor in samples of this tissue

Co-expressed genes (300):
AC112229.1, VN1R107P, ASS1P2, CIMAP1C, RP11-184B22.2, RAF1P1, RP11-1023L17.2, AC004945.1, ATP5MKP1, RP11-347C12.12, KRTAP5-9, OR2A42, RP11-373N22.4, ELOCP30, RP11-71C5.2, AC254995.1, AC005154.8, SPDEF, RP11-893G17.4, SLC25A36, GSTM2P1, RP11-4M23.7, BMP3, ZNF441, AC010150.1,
CTPS2, SPIN3, RP11-689J19.1, EP400, AP001052.1, ZNF426, AC069282.6, TAS2R18P, ACSS2, DDX59, ZNF101P1, NBPF9, LRRC37A7P, SLC17A4, GUSBP3, KRT18P35, FRG1GP, IVD, RABGAP1L, LCORL, TPTE2, BTBD7, RP11-170L3.4, HERC2P7, CLCN6,
RP11-274J15.2, AC108059.2, CEP295NL, DENND1A, PTPN20CP, RP11-283C24.2, KAT6B, CLOCK, BMPR1A, RAD21, ELOVL6, LIPA, ECEL1P2, RP11-326I11.1, RP11-166O4.4, RP11-158I9.1, WDR4, BCO2, IRX6, HMGB1P46, HMGN2P23, SNRPEP7, TMCO2, RP1-223D17.1, ZNF667,
MUSK, MTND2P29, RP11-161H23.8, GNL2P1, RPS15AP38, RP11-23J9.6, OR6K1P, CH17-260O16.1, RFX1, RP11-241J12.1, NIT1, RP11-377K22.2, SEPTIN7P4, RP11-692C23.1, RP5-1009N12.1, RP11-536P16.2, AC091304.1, CTD-2031P19.4, RPL41P5, SEPTIN10P1, RP11-321C24.4, RP13-104F24.1, TIAM2, GAPDHP66, ST13P4,
PSORS1C1, AC068657.2, AC090286.2, RP11-974F13.5, ERMP1, RP11-632K20.8, PABIR2, ZNF528, MTCYBP2, SAXO5, GOLGA8O, BOLA1, SYCE1, RP11-182J1.11, RP13-483F6.2, COX20P2, SRSF2, AC000041.8, POM121L10P, CYCSP10, AGO1, RP11-438P9.1, RP11-22C11.1, DENND2A, RPS3AP12,
TRMT112P3, AOX2P, ZNF239, MT-CO2, POLR3B, CCNQP1, THAP7, USP34, KPNA4, TMEM89, MCCC1, RP11-419L20.2, CLEC4M, SETD5, MYL6BP1, SLC5A6, PIGFP2, CCDC150, TSLIG3B, FAS, CLDN22, NANOGNBP2, PDP2, NAV2, RP11-513D4.1,
ERVW-1, RP11-1264N5.1, RP3-476K8.4, PMCHL2, RPL17P26, KRT18P24, ZNF160, CD44, RP11-515E23.1, EFCAB10, VN1R82P, SHANK2, ZNF345, RP11-177A2.5, DUSP2, SPRY4, ODCP, ARID1A, BUB3P1, ANGPTL7, ZBED5, BNIP3P38, NCOA2, RCOR3, TFAP2A,
ZNF35, RP11-10O17.1, RP11-253I19.4, IGF2BP3, TRBV26OR9-2, TOB1, EFCAB14P1, BRD3, NDUFA5P4, AC007365.4, B3GNT7, MLLT10, HIGD1AP18, RAET1K, DTX2, NRBF2P4, AC007325.1, FCMR, SRRM1, PGM5P2, PPRC1, MAP2K6, CASS4, BICDL1, SLC9A6,
GOLGA8UP, PDIK1L, CDIN1, NUP214, RP11-492D6.3, ZNF618, PUM1, PPIP5K1, POGZ, WDFY2, AEBP2, RNF19B, RP11-334A14.2, LGALSL, TREML3P, PRPF38B, PPP1R3D, CEP350, FRG1BP, RPS10P18, KANSL1, NBPF3, RP13-150K15.1, LDHC, SLC25A6P5,
CTC-308K20.4, FZD7, RP11-449I17.9, LDLR, RP11-56H16.1, SHROOM3, FXR1, CYP2B7P, MIDN, DUSP7, SZT2, GTF2F2, FSTL4, AKR1D1, RP11-282M16.1, GSTT1, RP11-815I22.1, TICRR, CELA2A, TRPC4, AC013399.3, SBK1, PRH1-PRR4, HCFC1, ATP2B4,
TRGV9, HNRNPMP1, RP11-124L9.1, ZNF326, SFT2D2, ZP2, TESK2, DNMBP, RP11-123C21.2, TSSC2, CYB5R2, RP11-134G8.6, SLC14A2, RBL1, AC012493.1, DDX50P1, ADAMTSL3, SULT1C4, FAR2P2, APIP, NDUFA5P3, RP11-343H5.4, HMGN2P47, RPSAP6, TSPYL3,
AASS, HEATR6, RP3-468K18.5, PTPRCAP, POLR2J4, PIK3C2B, MT-CO3, NFKBIB, TMEM150B, FOXI3, EEF1B2P3, TCEAL2, CTD-3006G17.2, EEA1, POU5F1B, PCDH11X, CNTF, DDX20, CCDC13, RPH3A, KMT5C, TCF7L2, WWOX, COPS5, RP11-224O19.5
